Organism: Xenopus tropicalis
Source: Alliance of Genome Resources disease annotations
Evidence codes: IEA electronic annotation

Associated genes (1):
- fus (FUS RNA binding protein): implicated via orthology, IEA based on FUS (Hsa)

Further genes annotated to more specific terms (1):
- ddit3 (DNA damage inducible transcript 3)

Disease: liposarcoma
A connective tissue cancer that arises in fat cells in deep soft tissue retroperitoneum and the extremities.
Identifier: DOID:3382
Synonyms: lipomatous cancer; liposarcomas; malignant lipomatous tumor; malignant tumor of Adipose tissue
Parent terms: is a sarcoma; is a connective tissue cancer; is a Adipose Tissue Neoplasms
Child terms with annotated genes: myxoid liposarcoma (1)
